GO term: embryonic digestive tract development
Species: Xenopus tropicalis
Database: Gene Ontology annotations
Description: The process whose specific outcome is the progression of the gut over time, from its formation to the mature structure during embryonic development. The gut is the region of the digestive tract extending from the beginning of the intestines to the anus.
Identifier: GO:0048566
Parent terms: is a digestive tract development; is a embryonic organ development
Child terms with annotated genes: embryonic digestive tract morphogenesis (2)
Aspect: biological process
Evidence codes: ISS sequence or structural similarity

Genes annotated directly (1):
- foxf1 (forkhead box F1): acts upstream of or within, ISS

Further genes annotated to more specific terms (2):
- id2 (inhibitor of DNA binding 2)
- tcf21 (transcription factor 21)
